slp1 (sloppy paired 1)
Drosophila melanogaster, ChIP-Atlas target genes

Method: ChIP-seq peaks within 1 kb of the transcription start site, averaged over public experiments; at most 1,000 genes are listed

Genes ranked by mean peak score (1000):
ave, Rpn6, CG32939, CG18542, mtSSB, eca, p24-2, Unc-115b, RhoGAP93B, Nrg, CG1965, CG1105, Hacl, CG14441, CG14440, Snx27, Capr, Gp150, RpL32, CG7943, CG5916, Mic26-27, MED7, Cap-H2, Creld,
Dpit47, Adf1, janB, janA, Sry-beta, Sry-alpha, Spn, Hsp70Ba, CG4502, Epg5, XNP, CG5116, CG42488, pds5, Mppe, SCCRO4, Pex23, TAF1C-like, MESK2, CG11857, PolA1, ORY, Ube3a, CG7600, hts,
CalpA, CG8613, pug, CG46459, CG14683, mnb, CG6788, hdm, Ykt6, kibra, CG17129, Prosalpha7, CG1671, CG4281, CG14054, osa, Pxt, rngo, Cdc50, CG13096, Usp5, BtbVII, Vps16A, TrpRS, Oatp30B,
PGAP3, Hsepi, mi, RabX1, Kyat, OstDelta, CG14488, Unc50, CG8043, CG11755, mth, Ptpmeg, Tnpo-SR, Snapin, HemK2, Coq7, CG31122, CG10864, His2B:CG33904, His2B:CG33898, His2B:CG33896, His2B:CG33894, His2B:CG33892, His2B:CG33890, His2B:CG33868,
His2A:CG33865, His2A:CG33862, His2A:CG33850, His2A:CG33847, His2A:CG33844, His2A:CG33841, His2A:CG33838, His2A:CG33835, His2A:CG33832, His2A:CG33808, CG5510, Lk, CG34039, fra, Rs1, CG30373, CG9175, IntS8, CG11964, tej, CG2924, Tpr2, CG6325, CG2224, CDase,
PpD3, CG12948, gammaCOP, Vps36, Liprin-beta, Pif1B, Pif1A, CCT7, CG9636, CG33722, CG18749, CG11030, Flo2, CG32590, Grx5, Sar1, udd, Cul4, CaBP1, Pym, SMC1, Hsp68, Mtch, Mkp, CG34140,
CG18596, TTLL4B, prg, Agpat2, Bulli, CG10147, RpS2, FAM21, CG11180, pad, SF2, mRpL42, jvl, eff, PIG-N, Sik3, klar, BORCS6, eIF3c, CCHa1-R, CG9641, CG3165, alph, CG31041, shtd,
CG6299, CG6294, Cubn2, CG14130, gb, CG5815, CG13692, CG11885, chk, CG5004, CG45092, CG5273, Rab19, Mgat1, CG43308, Pp2A-29B, CSN8, nclb, CG30016, CG30015, Pex10, CG12099, Mcm5, Art1, Pep,
CG9215, CG8097, bun, nanos, CG11779, CG12163, stx, ras, CG12118, a10, Fit2, GC1, CG12213, wfs1, Nup133, eIF3f1, rb, CHOp24, CG30195, CG2852, Usp47, DnaJ-1, Paip2, spin, wmd,
levy, Srp14, EloB, Ubc6, PIG-C, Dpm2, CG3760, CG30427, CG12016, rux, MCTS1, His2B:CG33910, His2B:CG33908, His2B:CG33906, His2B:CG33902, His2B:CG33900, His2B:CG33888, His2B:CG33886, His2B:CG33884, His2B:CG33882, His2B:CG33880, His2B:CG33878, His2B:CG33876, His2B:CG33874, His2B:CG33872,
His2B:CG33870, mute, PIG-V, mRpL4, CG4440, jagn, dUTPase, Art8, sob, Sf3a1, Irc, Spec2, RpL13A, Regnase-1, Dph4, snama, mRF1, CG9426, Vps15, CG8420, Su(var)2-HP2, Sec61beta, aux, CG31516, CG4622,
CG11413, CG7650, eIF4E6, CG1951, cyst, wake, tHMG1, loco, CCT1, Yip1d1, stl, CycB, PIG-U, CG13097, Sac1, Psf1, CG32318, bigmax, Hmu, sud1, PIG-S, CG11168, dgrn, Sec20, drn,
vimar, M6, Glg1, CG30156, CG17002, Plap, CG31922, CG4853, Dbp45A, CG13742, TER94, sra, CG10347, Bin1, ATP7, Sirt7, HDAC6, CkIalpha, CG9114, Sec24CD, Pop2, CG6928, mrn, l(2)k01209, eIF1A,
cnk, Wdr92, Vps39, Prestin, CG12301, Zdhhc8, BCL7-like, Lap1, Agps, CG42788, cm, sloth2, sloth1, NiPp1, CG6805, CG3744, CG31381, CG11089, PGAP5, Meltrin, Bka, Naa30A, His4:CG33909, His4:CG33905, His4:CG33903,
His4:CG33901, His4:CG33889, His4:CG33887, His4:CG33885, His4:CG33883, His4:CG31611, His3:CG33866, His3:CG33863, His3:CG33860, His3:CG33857, His3:CG33854, His3:CG33851, His3:CG33848, His3:CG33845, His3:CG33842, His3:CG33839, His3:CG33836, His3:CG33833, His3:CG33830, His3:CG33827, His3:CG33824, His3:CG33821, His3:CG33818, His3:CG33815, His3:CG33812,
His3:CG33809, His3:CG33806, His3:CG33803, His3:CG31613, CG11409, Or9a, Neb-cGP, Rga, Atu, dome, Ubqn, Rab35, Tango6, Nak, CG15362, CG15356, Atx2, Atg14, CG15118, CG15111, sav, Ublcp1, Cap-D2, Bub3, Ndfip,
Krn, CG7484, TAF1B, Invadolysin, CG42759, scny, Ppat-Dpck, Hcs, HDAC3, CG45100, ms(3)K81, hppy, Rb97D, Nipsnap, CG5500, lost, Mapmodulin, CG9853, RpS30, Nup358, CG30389, Zip99C, CG34133, boca, Vps13,
Rpe, jigr1, Papss, Ubc7, SMC3, Sf3b1, Nle, hfw, Mur2B, CG3740, mRpL47, Kdm3, CG8176, 312, RpL34a, Trmt61, CG3732, sw, RpS28a, Mgat2, MYPT-75D, Axn, Pax, CG13085, Alp12,
Syx5, CG5861, Cep135, garz, bocks, CG8841, CG8312, fax, Serinc, Ehbp1, Kpc1, CG4707, CG42542, CG42361, CG42360, Pvr, CG42271, CG14657, brun, CG2614, Asator, Hsp60A, CG7326, Dora, Map205,
CG6761, CG16711, Ptp61F, TTLL4A, Rab10, Odj, CG17068, Tmem63, Stt3B, STUB1, Dci, uno, CG11839, spas, Usp7, Miro, ND-ASHI, Fum1, RNaseX25, CG4612, Brca2, RIOK2, Idh3b, Hsp110, GlnRS,
inc, CG14795, elB, aurA, CNBP, CG9849, CG3281, lmgB, lmgA, CrebB, CG17834, Vps45, CG9393, SP1029, Cdep, Sec3, COX7B, nonC, CG12096, Bap60, Slbp, Rpn2, lectin-22C, Su(dx), Scsalpha1,
kis, su(w[a]), slo, Ppox, Rrp40, Eno, CG9135, smid, SMSr, SdhBL, Flacc, Mob2, Ggt-1, Dpm3, CG31493, Nsun5, IntS4, CG42359, grsm, Spc25, Rab21, Coa7, Jwa, ckn, aPKC,
RpS10b, Atpalpha, Pcif1, elm, MED27, CG8950, Mov10, Ccdc85, rump, Socs16D, RanBPM, nsl1, c(3)G, Acyp2, MCU, ND-B14.5A, CG10038, Wdr33, CG2906, CG2182, CG14764, CG5721, a6, Xbp1, CG9406,
shi, Spx, Rbcn-3A, tio, ast, S, unk, Ccm3, CG6136, sov, Chc, CG31974, CG11454, Atf-2, THG, Rnmt, CG5757, CG5098, RtcB, IKKepsilon, CG31678, btn, Efa6, Nph, Nlp,
CG8405, foi, Tfb1, GstO1, Cep97, Arc2, okr, Rab30, Caper, CG3558, CG30349, CCT8, Rtf1, PRL-1, Jupiter, EndoGI, bcn92, sel, magu, Sec61alpha, Daxx, fwe, CkIIalpha-i1, CG4610, mgr,
corolla, Polr2J, ND-24, Irbp, Girdin, CG15141, MnM, blp, Rab39, Pdp, CG5478, Phm, Pask, sut1, slv, heph, Smurf, CG30105, CG2003, ssh, snf, Nmnat, Cdk7, wapl, Rubicon,
Mms19, Kat60, TfIIFalpha, RhoGAP68F, ND-SGDH, CG1024, CG15390, Atxn7, Usp1, viaf, gzl, EMC3, Dpy-30L1, CG7457, nmo, Pop4, tant, sofe, Vago, Jon65Ai, CheA56a, CG30122, CG2186, CG2076, homer,
Liprin-alpha, asp, RhoGAPp190, ArfGAP1, UQCR-14, Tpc1, RpL18A, MESR4, HP4, CG8209, mxc, bug, Larp7, Diap2, gudu, CG5149, CG10418, Hsp70Ab, Hsp70Aa, Coa8, CG14818, Sumo, Hmr, CG2124, Alg9,
UQCR-Q, CG34250, raskol, pix, Srp68, mys, fs(1)h, Sec23, MTA1-like, CG9427, CG8319, Trc8, Hil, CG9945, Galphas, COX7A, Arl2, Tmhs, Aprt, fy, emb, bic, SERCA, CG9776, CG17574,
CG14645, psidin, PIG-L, su(sable), G9a, Dredd, CG32554, CG3038, cpb, wgn, FIG4, CG16952, CycT, CG15073, robo1, Rad51D, CG8046, sau, pan, ecd, CG15387, CG13806, Spt3, RpS29, DCAF12,
CG17712, CG17648, zf30C, ref(2)P, stv, Scm, Dh44, Hira, CG5114, CG9515, Pfrx, mip120, her, fab1, Trpgamma, CG33981, jar, pod1, C3G, Vps29, Tfb4, Pif1, CG31776, Sirt4, CG4119,
Npl4, Hsp83, CG14965, GCS2beta, CG5131, ATbp, rut, Nrd1, CG1847, Ttc19, Acn, yellow-f2, Tsr1, Der-2, CG7488, cass, Ino80, Aptx, vers, trus, CG3548, ATPsynF, usp, row, Top1,
CG4313, Actn, Polr1D, brat, Desat1, CG46427, CG17207, RpL26, CG3902, ctrip, Sf3a2, CG42588, mus101, Cog1, Mrgn1, Rrp46, Irp-1B, CG14561, Rpn10, RfC3, RpS7, CG8321, Anp, Klp67A, CG4452,
CG10809, THADA, Hers, wcy, CG4949, Sbf, CG10561, Kap3, CG34348, Ptpmeg2, omd, flfl, CG3407, mRpL17, Tudor-SN, Sod2, CG34263, Arp53D, CG14270, CG10803, tko, mu2, Cnb, Cortactin, AnxB9,
JMJD6, Muted, CG7071, CG4554, Mfap1, ewg, CG3777, z, boi, Glos, CG2938, side-VII, Pnn, Cul5, Bicra, beta-PheRS, alpha-Man-IIb, SmB, KdelR, Ent1, neur, lolal, hyx, fln, SmD3,
Oda, Nca, CG7646, CG10914, Tom7, CG8229, CG33199, beg, mEFTs, Dhc36C, Uck, PAN3, CG34290, CG32486, Taf7, Fibp, EMC1, Deaf1, MICAL-like, Hsc70-3, CG11267, HSPC300, CG3163, Usp30, CG16721,
Pat1, Pde11, Hip1, Cf2, CG3008, CG15160, tyn, qkr54B, Tsp39D, Tes, CG10565, Taf9, bsf, Ntf-2r, Ogdh, CG7394, Apt1, bmm, Tdrd3, CG3065, CG10904, Usp32, Rab8, Upf1, RpL6,
MESR6, Cdk2, hyd, Vps13D, CG46309, CG10973, X11L, Trp1, bdg, mTerf5, Non3, fz3, eIF3a, CG1074, Pak, sordd1, LPCAT, nonA-l, mre11, Tat, Shc, BubR1, Rab7, Epp, rdgBbeta,
CG5174, l(3)psg2, lds, l(1)10Bb, Pi3K68D, Gapvd1, CG10445, CG4080, CG9044, Polr2H, RpL7-like, JhI-21, CG3626, CG34164, CG11247, Trax, Doa, Cog2, CG33203, P58IPK, Aatf, CG31106, Saysd1, mRpL10, Gadd45,
tkv, RpS13, enc, Snx6, CG6443, scu, mbt, SmE, Swt1, CG34132, LSm-4, Ir31a, CG17768, CG14442, spn-F, r2d2, Herp, Galphaq, Cog4, CG6144, CG45086, CG1750, PhKgamma, CG2765, pon
